POU4F1
Homo sapiens, Harmonizome dataset Pathway Commons Protein-Protein Interactions

POU class 4 homeobox 1. This gene encodes a member of the POU-IV class of neural transcription factors. This protein is expressed in a subset of retinal ganglion cells and may be involved in the developing sensory nervous system. This protein may also promote the growth of cervical tumors. A translocation of this gene is associated with some adult acute myeloid leukemias. [provided by RefSeq, Mar 2012] (NCBI Entrez Gene Database, 5457)

Link: http://www.ncbi.nlm.nih.gov/gene/5457
Set type: interacting protein
Association: protein-protein associations from low-throughput or high-throughput protein-protein interaction data
Measurement: association by data aggregation

Genes (3):
ESR1 EWSR1 RIT2
